Organism: Mus musculus
Source: miEAA, miRWalk GO mature

microRNAs (23):
- mmu-miR-9-5p
- mmu-miR-425-5p
- mmu-miR-26a-5p
- mmu-miR-24-3p
- mmu-miR-136-5p
- mmu-miR-7b-5p
- mmu-miR-301b-3p
- mmu-miR-17-5p
- mmu-miR-181a-5p
- mmu-miR-324-3p
- mmu-miR-15a-5p
- mmu-miR-30e-5p
- mmu-mir-132
- mmu-miR-362-5p
- mmu-miR-124-3p
- mmu-miR-132-3p
- mmu-miR-541-5p
- mmu-miR-122-5p
- mmu-let-7b-5p
- mmu-miR-34b-5p
- mmu-miR-340-5p
- mmu-miR-149-5p
- mmu-miR-19b-3p

microRNA set: GO0016746 transferase activity transferring acyl groups
